Organism: Sus scrofa
Source: Gene Ontology annotations
Aspect: biological process
Evidence codes: IEA electronic annotation

Genes annotated directly (1):
- WRAP53 (WD repeat containing antisense to TP53): involved in, IEA

GO term: scaRNA localization to Cajal body
A process in which a small Cajal body-specific RNA is transported to, or maintained in, a Cajal body.
Identifier: GO:0090666
Parent terms: is a RNA localization to Cajal body
